Organism: Mus musculus
Source: Gene Ontology annotations
Aspect: biological process
Evidence codes: IEA electronic annotation; IMP mutant phenotype; ISO sequence orthology

Genes annotated directly (6):
- Adcy10 (adenylate cyclase 10): involved in, ISO
- Adra1b (adrenergic receptor, alpha 1b): acts upstream of or within, IMP (positively regulates glycogen catabolic process) PMID:14581480
- Hmgb1 (high mobility group box 1): acts upstream of or within, IMP (positively regulates glycogen catabolic process) PMID:10391216
- Phka1 (phosphorylase kinase alpha 1): involved in, IEA; ISO
- Phkb (phosphorylase kinase beta): involved in, IMP PMID:36077341
- Phkg2 (phosphorylase kinase, gamma 2 (testis)): involved in, ISO; IEA

GO term: positive regulation of glycogen catabolic process
Any process that activates or increases the frequency, rate or extent of the chemical reactions and pathways resulting in the breakdown of glycogen.
Identifier: GO:0045819
Synonyms: positive regulation of glycogen breakdown; positive regulation of glycogen catabolism; positive regulation of glycogen degradation; positive regulation of glycogenolysis; up regulation of glycogen catabolic process; up-regulation of glycogen catabolic process
Parent terms: is a regulation of glycogen catabolic process; is a positive regulation of catabolic process; is a positive regulation of glycogen metabolic process
Regulates: positively regulates glycogen catabolic process
